# CHEMBL66902

Organism: Homo sapiens
Source: DSigDB
Evidence: Therapeutic Target Database

Inhibitor (4):
GABRA2, GABRA3, GABRA5, GABRG2
